intracellular protein transmembrane transport
Escherichia coli K-12, Gene Ontology annotations

The directed movement of proteins in a cell, from one side of a membrane to another by means of some agent such as a transporter or pore.

Identifier: GO:0065002
Synonyms: intracellular membrane translocation of a protein; intracellular protein membrane transport; intracellular protein transport across a membrane
Parent terms: is a intracellular protein transport; is a protein transmembrane transport
Child terms with annotated genes: SRP-dependent cotranslational protein targeting to membrane, translocation (3)
Aspect: biological process
Evidence codes: EXP inferred from experiment; IBA biological aspect of ancestor; IDA direct assay; IEA electronic annotation; IMP mutant phenotype

Genes annotated directly (10):
- tatB (twin arginine protein translocation system - TatB protein): acts upstream of or within, IDA PMID:11279240; IDA PMID:11350936; IMP PMID:9546395 | involved in, IBA
- secY (Sec translocon subunit SecY): acts upstream of or within, IDA PMID:2139227; IMP PMID:2254269; IDA PMID:3017993; EXP PMID:6297749; 2 more | involved in, IEA
- secA (protein translocation ATPase): acts upstream of or within, IMP PMID:6279567 | involved in, IMP PMID:2846186; IEA
- secD (Sec translocon accessory complex subunit SecD): involved in, IEA
- secG (Sec translocon subunit SecG): acts upstream of or within, IDA PMID:7650029; IDA PMID:8253068 | involved in, IBA
- tatE (twin arginine protein translocation system - TatE protein): acts upstream of or within, EXP PMID:9649434 | involved in, IEA
- tatC (twin arginine protein translocation system - TatC protein): acts upstream of or within, IDA PMID:11350936; IMP PMID:9660752 | involved in, IBA
- secE (Sec translocon subunit SecE): acts upstream of or within, IDA PMID:1531482; IDA PMID:2167176; IMP PMID:3284784; IDA PMID:7650029 | involved in, IEA
- secF (Sec translocon accessory complex subunit SecF): involved in, IEA
- tatA (twin arginine protein translocation system - TatA protein): acts upstream of or within, IDA PMID:11350936; EXP PMID:9649434 | involved in, IEA
